Organism: Rattus norvegicus
Source: Rat Genome Database disease ontology annotations (part 1 of 3)
Evidence codes: ISO sequence orthology

Genes annotated directly (382):
- Aars2: ISO from ClinVar PMID:25741868
- Abca1: ISO from ClinVar PMID:10525055
- Abca4: ISO from ClinVar PMID:22449572
- Abcb6 (ATP binding cassette subfamily B member 6): ISO from ClinVar PMID:25741868
- Abcd4: ISO from ClinVar PMID:25741868
- Aco1: ISO from ClinVar PMID:25741868
- Acsl4: ISO from ClinVar PMID:25741868
- Actg1 (actin, gamma 1): ISO from ClinVar PMID:24033266
- Actn4: ISO from ClinVar PMID:25741868
- Acvrl1: ISO from ClinVar PMID:28492532
- Adamts13: ISO from ClinVar PMID:28492532
- Adamts9: ISO from ClinVar PMID:25741868
- Aff2 (ALF transcription elongation factor 2): ISO from ClinVar PMID:25741868
- Agap3: ISO from ClinVar PMID:25741868
- Agl: ISO from ClinVar PMID:17576681
- Akap9: ISO from ClinVar PMID:23861362
- Akt1: ISO from ClinVar PMID:25741868
- Aldh18a1 (aldehyde dehydrogenase 18 family, member A1): ISO from ClinVar PMID:16199547
- Alpk1: ISO from ClinVar PMID:16199547
- Ampd2: ISO from ClinVar PMID:25741868
- Ampd3: ISO from ClinVar PMID:25741868
- Anxa11: ISO from ClinVar PMID:25741868
- Ap3b1: ISO from ClinVar PMID:25741868
- Ap5z1: ISO from ClinVar PMID:25741868
- Aprt: ISO from ClinVar PMID:25741868
- Arhgef28: ISO from ClinVar PMID:25741868
- Arsl: ISO from ClinVar PMID:25741868
- Atp13a2: ISO from ClinVar PMID:28492532
- Atp2b4: ISO from ClinVar PMID:25741868
- Atp7b: ISO from ClinVar PMID:25741868
- Atp8b1: ISO from ClinVar PMID:35535061
- Atrn: ISO from ClinVar PMID:25741868
- Avpr2: ISO from ClinVar PMID:25902753
- Axin2: ISO from ClinVar PMID:28492532
- B3gat3: ISO from ClinVar PMID:25741868
- Bard1: ISO from ClinVar PMID:25085752
- Bbs4: ISO from ClinVar PMID:28492532
- Bbs5: ISO from ClinVar PMID:25741868
- Bbs9: ISO from ClinVar PMID:25741868
- Bcor: ISO from ClinVar PMID:28492532
- Bcorl1: ISO from ClinVar PMID:28492532
- Bmper: ISO from ClinVar PMID:28492532
- Brat1: ISO from ClinVar PMID:28492532
- Brca2: ISO from ClinVar PMID:25741868
- Brip1: ISO from ClinVar PMID:17576681
- Brwd3: ISO from ClinVar PMID:28492532
- Btk: ISO from ClinVar PMID:12768435
- C1qc: ISO from ClinVar PMID:25741868
- C2cd3: ISO from ClinVar PMID:25741868
- C3: ISO from ClinVar PMID:25741868
- Cacna1d: ISO from ClinVar PMID:24033266
- Cacna1f: ISO from ClinVar PMID:11281458
- Card11: ISO from ClinVar PMID:25741868
- Card9: ISO from ClinVar PMID:25741868
- Cars2: ISO from ClinVar PMID:28492532
- Ccdc88c: ISO from ClinVar PMID:18414213
- Cd33: ISO from ClinVar PMID:25741868
- Cdan1: ISO from ClinVar PMID:25741868
- Cdc14a: ISO from ClinVar PMID:24033266
- Cdh23: ISO from ClinVar PMID:24033266
- Cdkl5: ISO from ClinVar PMID:18414213
- Celsr3: ISO from ClinVar PMID:25741868
- Cep104: ISO from ClinVar PMID:25741868
- Cep290: ISO from ClinVar PMID:25741868
- Cep63: ISO from ClinVar PMID:18414213
- Cfap418: ISO from ClinVar PMID:28492532
- Cfl2: ISO from ClinVar PMID:28492532
- Chd1l: ISO from ClinVar PMID:28492532
- Chek2: ISO from ClinVar PMID:16199547
- Clcn2: ISO from ClinVar PMID:25741868
- Clcn4 (Cl-/H+ antiporter 4): ISO from ClinVar PMID:25741868
- Clcn5: ISO from ClinVar PMID:12637640
- Clcn7: ISO from ClinVar PMID:28492532
- Cln3: ISO from ClinVar PMID:28492532
- Cntn6: ISO from ClinVar PMID:25741868
- Cog2 (component of oligomeric golgi complex 2): ISO from ClinVar PMID:25741868
- Col11a2: ISO from ClinVar PMID:28492532
- Col13a1: ISO from ClinVar PMID:25741868
- Col1a1: ISO from ClinVar PMID:16199547
- Col4a1: ISO from ClinVar PMID:22522439
- Col4a2 (collagen type IV alpha 2 chain): ISO from ClinVar PMID:22209247
- Col4a4: ISO from ClinVar PMID:24033266
- Col4a5: ISO from ClinVar PMID:10094548
- Col6a1: ISO from ClinVar PMID:25741868
- Col6a2: ISO from ClinVar PMID:12840783
- Col6a3: ISO from ClinVar PMID:24033266
- Cox10: ISO from ClinVar PMID:22592081
- Cox15: ISO from ClinVar PMID:15863660
- Cpt1a: ISO from ClinVar PMID:17576681
- Cpt2: ISO from ClinVar PMID:10090476
- Crebbp: ISO from ClinVar PMID:25741868
- Ctdp1: ISO from ClinVar PMID:25741868
- Ctnnb1: ISO from ClinVar PMID:17576681
- Ctps1: ISO from ClinVar PMID:25741868
- Ctsa: ISO from ClinVar PMID:25741868
- Cubn: ISO from ClinVar PMID:25741868
- Cul4b: ISO from ClinVar PMID:28492532
- Cybb: ISO from ClinVar PMID:20729109
- Cycs: ISO from ClinVar PMID:25741868
- Dchs1: ISO from ClinVar PMID:25741868
- Dctn1: ISO from ClinVar PMID:25741868
- Ddx3x: ISO from ClinVar PMID:16199547
- Diaph1: ISO from ClinVar PMID:24033266
- Dicer1: ISO from ClinVar PMID:17920623
- Dld: ISO from ClinVar PMID:11186938
- Dmd: ISO from ClinVar PMID:16199547
- Dnah11: ISO from ClinVar PMID:25741868
- Dnah5: ISO from ClinVar PMID:24033266
- Dnai2: ISO from ClinVar PMID:28492532
- Dnajc13: ISO from ClinVar PMID:25393719
- Dnajc21: ISO from ClinVar PMID:28492532
- Dock8: ISO from ClinVar PMID:14722525
- Dpyd: ISO from ClinVar PMID:10071185
- Dscaml1: ISO from ClinVar PMID:25741868
- Dsg2: ISO from ClinVar PMID:25741868
- Dsp: ISO from ClinVar PMID:25741868
- Dysf: ISO from ClinVar PMID:18853459
- Echs1: ISO from ClinVar PMID:16199547
- Eda: ISO from ClinVar PMID:11279189
- Egln3: ISO from ClinVar PMID:25741868
- Eif2ak4: ISO from ClinVar PMID:28492532
- Eln: ISO from ClinVar PMID:11175284
- Emd: ISO from ClinVar PMID:25741868
- Eng: ISO from ClinVar PMID:28492532
- Enpp1: ISO from ClinVar PMID:28492532
- Eogt: ISO from ClinVar PMID:25741868
- Epas1: ISO from ClinVar PMID:28492532
- Ercc2 (ERCC excision repair 2, TFIIH core complex helicase subunit): ISO from ClinVar PMID:25741868
- F12: ISO from ClinVar PMID:17576681
- F8 (coagulation factor VIII): ISO from ClinVar PMID:25741868
- Fah: ISO from ClinVar PMID:11476670
- Fam98c: ISO from ClinVar PMID:28492532
- Fanci: ISO from ClinVar PMID:28492532
- Fas: ISO from ClinVar PMID:25741868
- Fat1: ISO from ClinVar PMID:25741868
- Fbn1: ISO from ClinVar PMID:16199547
- Fgd1: ISO from ClinVar PMID:21739585
- Fhl1: ISO from ClinVar PMID:28492532
- Flad1: ISO from ClinVar PMID:25741868
- Flna: ISO from ClinVar PMID:16199547
- Fras1 (Fraser extracellular matrix complex subunit 1): ISO from ClinVar PMID:25741868
- Frem1: ISO from ClinVar PMID:25736269
- Frmd7: ISO from ClinVar PMID:25741868
- G6pd: ISO from ClinVar PMID:11243133
- Glb1: ISO from ClinVar PMID:16199547
- Gldc: ISO from ClinVar PMID:25741868
- Gnao1 (G protein subunit alpha o1): ISO from ClinVar PMID:28492532
- Gnpat: ISO from ClinVar PMID:25741868
- Gpc3: ISO from ClinVar PMID:25741868
- Gpd1: ISO from ClinVar PMID:28492532
- Gphn (gephyrin): ISO from ClinVar PMID:11095995
- Gpt2: ISO from ClinVar PMID:25741868
- Grhl2: ISO from ClinVar PMID:24033266
- Gria3: ISO from ClinVar PMID:29016847
- Gtf2e2: ISO from ClinVar PMID:28492532
- Gucy1a1: ISO from ClinVar PMID:25741868
- Gys1: ISO from ClinVar PMID:17576681
- Hacd1 (3-hydroxyacyl-CoA dehydratase 1): ISO from ClinVar PMID:28492532
- Hadhb (hydroxyacyl-CoA dehydrogenase trifunctional multienzyme complex subunit beta): ISO from ClinVar PMID:12754706
- Hcfc1 (host cell factor C1): ISO from ClinVar PMID:25741868
- Hdac8: ISO from ClinVar PMID:16199547
- Herc1: ISO from ClinVar PMID:28492532
- Hibch: ISO from ClinVar PMID:25741868
- Hira: ISO from ClinVar PMID:28492532
- Hk1: ISO from ClinVar PMID:25741868
- Homer2: ISO from ClinVar PMID:25741868
- Hpd: ISO from ClinVar PMID:25741868
- Hps1 (HPS1, biogenesis of lysosomal organelles complex 3 subunit 1): ISO from ClinVar PMID:25741868
- Huwe1: ISO from ClinVar PMID:25741868
- Ids: ISO from ClinVar PMID:15614569
- Igsf10: ISO from ClinVar PMID:25741868
- Ikbkb (inhibitor of nuclear factor kappa B kinase subunit beta): ISO from ClinVar PMID:25741868
- Inpp5e (inositol polyphosphate-5-phosphatase E): ISO from ClinVar PMID:25741868
- Iqsec2: ISO from ClinVar PMID:16199547
- Irf2bp2: ISO from ClinVar PMID:25741868
- Irf4: ISO from ClinVar PMID:25741868
- Irf6: ISO from ClinVar PMID:19449419
- Itch: ISO from ClinVar PMID:25741868
- Itga7: ISO from ClinVar PMID:24033266
- Itgb3: ISO from ClinVar PMID:28492532
- Itsn2 (intersectin 2): ISO from ClinVar PMID:28492532
- Jak3: ISO from ClinVar PMID:11668621
- Kansl1 (KAT8 regulatory NSL complex subunit 1): ISO from ClinVar PMID:28492532
- Kars1: ISO from ClinVar PMID:28492532
- Kcnd3: ISO from ClinVar PMID:11310586
- Kif26b: ISO from ClinVar PMID:25741868
- Kit (KIT proto-oncogene receptor tyrosine kinase): ISO from ClinVar PMID:28492532
- Kl (Klotho): ISO from ClinVar PMID:25741868
- Kmt2d: ISO from ClinVar PMID:16199547
- Knl1: ISO from ClinVar PMID:25741868
- Lama1 (laminin subunit alpha 1): ISO from ClinVar PMID:25741868
- Lama5: ISO from ClinVar PMID:18594871
- Lamb2 (laminin subunit beta 2): ISO from ClinVar PMID:20556798
- Lamc1: ISO from ClinVar PMID:25741868
- Lamp2 (lysosome associated membrane protein 2): ISO from ClinVar PMID:25741868
- Lbr: ISO from ClinVar PMID:28492532
- Lias (lipoic acid synthetase): ISO from ClinVar PMID:25741868
- Lig1: ISO from ClinVar PMID:24033266
- Lmf1 (lipase maturation factor 1): ISO from ClinVar PMID:28492532
- Lmod1: ISO from ClinVar PMID:28292896
- Lrp1b: ISO from ClinVar PMID:25741868
- Lrp5: ISO from ClinVar PMID:15024691
- Lrpprc: ISO from ClinVar PMID:25741868
- Lrrk2: ISO from ClinVar PMID:16172858
- Lrsam1: ISO from ClinVar PMID:20865121
- Ltbp3: ISO from ClinVar PMID:25741868
- Lyst: ISO from ClinVar PMID:11857544
- Map3k6: ISO from ClinVar PMID:25741868
- Mars1: ISO from ClinVar PMID:25741868
- Mcph1: ISO from ClinVar PMID:25741868
- Mecp2: ISO from ClinVar PMID:28492532
- Med12: ISO from ClinVar PMID:25741868
- Megf8: ISO from ClinVar PMID:28492532
- Mfn2 (mitofusin 2): ISO from ClinVar PMID:16043786
- Mfsd2a: ISO from ClinVar PMID:28492532
- Mid1 (midline 1): ISO from ClinVar PMID:17576681
- Mki67: ISO from ClinVar PMID:25741868
- Mmp19: ISO from ClinVar PMID:25741868
- Mn1: ISO from ClinVar PMID:25741868
- Mocs1: ISO from ClinVar PMID:17576681
- Mogs: ISO from ClinVar PMID:28492532
- Morc2 (MORC family CW-type zinc finger 2): ISO from ClinVar PMID:25741868
- Mpzl2: ISO from ClinVar PMID:25741868
- Mre11: ISO from ClinVar PMID:28492532
- Mrps7: ISO from ClinVar PMID:28492532
- Msl3 (MSL complex subunit 3): ISO from ClinVar PMID:25741868
- Mtm1 (myotubularin 1): ISO from ClinVar PMID:28492532
- Mutyh: ISO from ClinVar PMID:25741868
- Mycbp2: ISO from ClinVar PMID:25741868
- Myh11: ISO from ClinVar PMID:25741868
- Myh3: ISO from ClinVar PMID:25741868
- Myh7: ISO from ClinVar PMID:16199547
- Myo9b: ISO from ClinVar PMID:25741868
- Naa10: ISO from ClinVar PMID:25741868
- Nbas: ISO from ClinVar PMID:17576681
- Nbn: ISO from ClinVar PMID:25741868
- Ncor2: ISO from ClinVar PMID:25741868
- Ndufv3: ISO from ClinVar PMID:24033266
- Neb: ISO from ClinVar PMID:25203624
- Nebl: ISO from ClinVar PMID:28492532
- Nexmif: ISO from ClinVar PMID:28492532
- Nkx2-1: ISO from OMIM
- Notch1: ISO from ClinVar PMID:15472075
- Notch3: ISO from ClinVar PMID:20038773
- Nphp1: ISO from ClinVar PMID:25741868
- Nprl3: ISO from ClinVar PMID:25741868
- Nsd1: ISO from ClinVar PMID:25741868
- Nsdhl: ISO from ClinVar PMID:28492532
- Ofd1: ISO from ClinVar PMID:28492532
- Ogdh: ISO from ClinVar PMID:28492532
- Ophn1: ISO from ClinVar PMID:12807966
- Pacs1: ISO from ClinVar PMID:25741868
- Pacs2: ISO from ClinVar PMID:25741868
- Pah: ISO from ClinVar PMID:25741868
- Pak3: ISO from ClinVar PMID:25741868
- Pc: ISO from ClinVar PMID:23973720
- Pccb (propionyl-CoA carboxylase subunit beta): ISO from ClinVar PMID:25741868
- Pcdh19: ISO from ClinVar PMID:28492532
- Pcm1: ISO from ClinVar PMID:10980597
- Pde10a: ISO from ClinVar PMID:25741868
- Pdgfrb: ISO from ClinVar PMID:25741868
- Pdha1: ISO from ClinVar PMID:21914562
- Pepd: ISO from ClinVar PMID:28492532
- Pex5: ISO from ClinVar PMID:25741868
- Pfkm: ISO from ClinVar PMID:24033266
- Pgap1: ISO from ClinVar PMID:24784135
- Pgm1: ISO from ClinVar PMID:28492532
- Phex: ISO from ClinVar PMID:16199547
- Phf6: ISO from ClinVar PMID:25741868
- Phka1: ISO from ClinVar PMID:15637709
- Phyh: ISO from ClinVar PMID:25741868
- Phykpl: ISO from ClinVar PMID:25741868
- Piga: ISO from ClinVar PMID:25741868
- Pign: ISO from ClinVar PMID:25741868
- Pigt: ISO from ClinVar PMID:25741868
- Pik3cd (phosphatidylinositol-4,5-bisphosphate 3-kinase, catalytic subunit delta): ISO from ClinVar PMID:25741868
- Pkd2: ISO from ClinVar PMID:12842373
- Pla2g6: ISO from ClinVar PMID:16783378
- Plcg2 (phospholipase C, gamma 2): ISO from ClinVar PMID:28492532
- Plec: ISO from ClinVar PMID:25741868
- Plod1: ISO from ClinVar PMID:25741868
- Pls3 (plastin 3): ISO from ClinVar PMID:25741868
- Pms1: ISO from ClinVar PMID:28492532
- Pnpla8: ISO from ClinVar PMID:25741868
- Pole: ISO from ClinVar PMID:20951805
- Polr3a: ISO from ClinVar PMID:25741868
- Polr3b: ISO from ClinVar PMID:16199547
- Porcn: ISO from ClinVar PMID:17546030
- Ppib: ISO from ClinVar PMID:25741868
- Prepl: ISO from ClinVar PMID:25741868
- Prickle1: ISO from ClinVar PMID:28492532
- Prkcd: ISO from ClinVar PMID:28492532
- Prps1: ISO from ClinVar PMID:28492532
- Ptpro: ISO from ClinVar PMID:25741868
- Ptprt: ISO from ClinVar PMID:25741868
- Pum1: ISO from ClinVar PMID:25741868
- Rb1 (RB transcriptional corepressor 1): ISO from ClinVar PMID:15884040
- Rev3l: ISO from ClinVar PMID:28492532
- Rgs9: ISO from ClinVar PMID:28492532
- Rig1: ISO from ClinVar PMID:25741868
- Rint1: ISO from ClinVar PMID:16199547
- Rnaseh1: ISO from ClinVar PMID:25741868
- Rnaseh2c: ISO from ClinVar PMID:25500883
- Rnf43: ISO from ClinVar PMID:25741868
- Rpgr: ISO from ClinVar PMID:28492532
- Rpgrip1l: ISO from ClinVar PMID:18414213
- Rps6ka3: ISO from ClinVar PMID:10094187
- Rreb1: ISO from ClinVar PMID:28492532
- Rtn2 (reticulon 2): ISO from ClinVar PMID:25741868
- Rubcn: ISO from ClinVar PMID:25741868
- Runx1: ISO from ClinVar PMID:16199547
- Ryr2: ISO from ClinVar PMID:24033266
- Sall1: ISO from ClinVar PMID:25741868
- Sbds: ISO from ClinVar PMID:12496757
- Scn1b: ISO from ClinVar PMID:28492532
- Sdhd: ISO from ClinVar PMID:16199547
- Sec24d: ISO from ClinVar PMID:25741868
- Serpina1: ISO from ClinVar PMID:24033266
- Setbp1: ISO from ClinVar PMID:18414213
- Sh2d1a: ISO from ClinVar PMID:10556288
- Sh3bp2: ISO from ClinVar PMID:28492532
- Sh3kbp1: ISO from ClinVar PMID:28492532
- Skic3: ISO from ClinVar PMID:25741868
- Slc26a3: ISO from ClinVar PMID:28492532
- Slc34a3: ISO from ClinVar PMID:16849419
- Slc51a (solute carrier family 51 member A): ISO from ClinVar PMID:25741868
- Slc9a6: ISO from ClinVar PMID:16199547
- Slc9a7: ISO from ClinVar PMID:25741868
- Slco5a1: ISO from ClinVar PMID:28492532
- Snx14 (sorting nexin 14): ISO from ClinVar PMID:25741868
- Sp110: ISO from ClinVar PMID:25741868
- Spata7: ISO from ClinVar PMID:25741868
- Spg11: ISO from ClinVar PMID:19466474
- Sptan1: ISO from ClinVar PMID:25741868
- Stag2: ISO from ClinVar PMID:25741868
- Stat2: ISO from ClinVar PMID:16199547
- Sufu: ISO from ClinVar PMID:26467025
- Surf1: ISO from ClinVar PMID:28492532
- Syne1: ISO from ClinVar PMID:25214167
- Szt2: ISO from ClinVar PMID:28492532
- Tafazzin: ISO from ClinVar PMID:16427346
- Taldo1: ISO from ClinVar PMID:16199547
- Tbc1d8b: ISO from ClinVar PMID:25741868
- Tg (thyroglobulin): ISO from ClinVar PMID:28444304
- Tgm1: ISO from ClinVar PMID:10914678
- Thada: ISO from ClinVar PMID:25741868
- Tlr3: ISO from ClinVar PMID:25741868
- Tlr7: ISO from ClinVar PMID:25741868
- Tmem67: ISO from ClinVar PMID:17160906
- Tmem70: ISO from ClinVar PMID:25741868
- Tor1aip1: ISO from ClinVar PMID:25741868
- Tp53: ISO from ClinVar PMID:12670525
- Tpo: ISO from ClinVar PMID:25741868
- Trdn: ISO from ClinVar PMID:25741868
- Trip11 (thyroid hormone receptor interactor 11): ISO from ClinVar PMID:17576681
- Trpv4: ISO from ClinVar PMID:25741868
- Tsen2: ISO from ClinVar PMID:18414213
- Tsen54: ISO from ClinVar PMID:25741868
- Tspan7: ISO from ClinVar PMID:25741868
- Ttn: ISO from ClinVar PMID:23396983
- Uba1: ISO from ClinVar PMID:28492532
- Ubr4: ISO from ClinVar PMID:25741868
- Upf3b: ISO from ClinVar PMID:28492532
- Uros: ISO from ClinVar PMID:25741868
- Usp18: ISO from ClinVar PMID:25741868
- Usp9x: ISO from ClinVar PMID:28492532
- Vps13a: ISO from ClinVar PMID:25741868
- Vps13b: ISO from ClinVar PMID:16648375
- Vps33b: ISO from ClinVar PMID:25741868
- Vwf: ISO from ClinVar PMID:17190853
- Wdr45: ISO from ClinVar PMID:26467025
- Wfs1: ISO from ClinVar PMID:15234338
- Wrn (WRN RecQ like helicase): ISO from ClinVar PMID:10069711
- Xdh: ISO from ClinVar PMID:25741868
- Xiap: ISO from ClinVar PMID:16199547
- Xirp1: ISO from ClinVar PMID:25741868
- Xpc: ISO from ClinVar PMID:18414213
- Yars1: ISO from ClinVar PMID:28492532
- Zc4h2: ISO from ClinVar PMID:25741868
- Zfyve26: ISO from ClinVar PMID:25741868
- Zfyve27: ISO from ClinVar PMID:16826525
- Znf408: ISO from ClinVar PMID:23716654

Genes annotated directly: ISO from ClinVar (7861):
Efna2, Pank2, Ccdc7b, Rhot2, Lamtor3, Dnajc11, Zfp12, Nxt2, Gtf2f1, Nup88, Hhipl1, Plin3, Sec61a2, Ap2a1, Galc, Nkg7, Igsf5, Acta2, Eml4, Adam12, Plekho2, Ttc19, Bmp6, Mapkbp1, Lmntd2,
Hcrtr1, Pgbd5, Grhl1, Coprs, Map4k5, Hdac4, Sptbn2, Tigar, Il7, Rif1, Nos2, Ppia, Psmc4, Kif5c, Il22ra1, Cst6, Gpnmb, Kif3a, Mrm2, Mmp15, Tfb1m, Hook2, Zfyve1, Tbc1d31, Micall2,
Erp44, Mypn, Muc6, Adgrf5, Phldb2, Tm9sf3, Nrxn3, Ebp, Capn3, Med17, Rtn4, Anxa3, Rictor, Ptprh, Snd1, Elmod3, Hhipl2, Jakmip1, Psmc6, Igsf11, Nmb, Akirin2, Serinc5, Pop5, Ykt6,
Cr2, Rrp9, Nrip1, Fam114a1, Rnaset2, Nelfb, Tnc, Katnb1, Fbxl20, Dhx16, Bicd2, Zranb2, Smarcad1, Pus7, Bcap31, L2hgdh, Pgk1, Usp15, Bcas2, Prdx4, Ube2q1, Ralgapa2, Slc67a2, Tmem63a, Pan2,
Yme1l1, Fmr1nb, Rnf152, Erap1, Src, Cinp, Sparcl1, Fbxo36, Atrx, Aldh3a2, Pds5a, Wscd2, Trmt10a, Bmpr1b, Cntrl, C2h5orf34, Gata1, Abcc9, Scarb2, Arhgef2, Smim11, Tusc3, Catsper1, Srebf1, Srpx2,
C12h12orf76, Rgn, Tctn2, Zfp69, Sugt1, Anapc7, Dnaaf1, Awat2, Mlxipl, Fbln1, Rp2, Ano9, Cnppd1, Gon4l, Lemd3, Aldh16a1, Pitpnm1, Pamr1, Prmt1, Ctu2, Mfap5, Pyy, Ces3a, Gak, Adcy9,
Slc13a3, Hhatl, Nudt8, Slbp, Brca1, Auh, Trmt1l, Plxdc1, Scarf2, Axin1, Gpatch2l, Coq8a, Oaz2, Gdpd3, C10h1orf35, Asnsd1, RT1-Bb, Cmya5, Exog, Oip5, L3mbtl4, Pdcd4, Syt3, Emsy, Robo1,
Eci1, Slc66a2, Fgfr1, Traf2, Tmprss13, Slc3a2, Slc8a3, Stag1, Scamp4, Shank3, Ppt1, Arpc2, Med13l, Sema3b, Obsl1, Mcm8, U2af1, Mrpl30, Lpin3, Txlng, Ube2c, Slc25a23, Sclt1, Fat3, Tmco1,
Cndp1, E4f1, Ankrd13b, Ptpra, Cfap410, Gdpd5, Col9a3, Arhgap9, Mdn1, Prpf3, Rit2, Ppp2r3a, Defb1, Apol2, Pop7, Sec11a, Dlg3, Tacc1, Mospd1, Ciita, Dbp, Tmem219, Ucp3, Il3ra, Enpp6,
Crtc3, Ccdc30, Dennd2d, Igsf1, Il13ra1, Rbm28, Ftl1, Cd3d, Slc5a1, Peli1, Ccdc178, Nacc2, Map3k4, Rbm39, Nudt12, Pnpla2, Mia2, Surf2, Akna, Pard6a, Hacd3, Ocrl, Nav1, Galk1, Lipg,
Hirip3, Ewsr1, Osbpl1a, Sptbn4, Rad9b, Atg4d, Tulp1, Eif3b, Ccdc6, Tdrd9, Sgsh, Rap2a, Zfp282, Pold3, Oplah, Prmt3, Tsnaxip1, Hcn3, Mob3b, Lrrc27, Rbm15, Zdhhc20, Emc3, Lrfn1, Mfhas1,
Galt, Stag3, Ube2q2, Rhobtb3, Caprin1, Cilk1, Rbck1, Trim69, Rcsd1, Dele1, Macroh2a1, Cfap69, Nipbl, Ing1, Timm44, Alkbh3, Cflar, Sms, Larp1b, Msln, Twf2, Acsl5, Fn3k, Cgas, Fbxo9,
Psmd3, S100a14, Taf8, Colec12, Rpa2, Wrnip1, Haus6, Gart, Abcf3, Nmur1, Rad54l2, Uxt, C7, Ptpa, Glis2, Med14, Smim12, Ccm2, Cspg5, Gne, Cped1, Hk2, Hmg20b, Tpcn2, Rce1,
Eif4enif1, Rab29, Prkar2b, Gpatch1, Rab3a, Sack1h, Mettl13, Nrbp2, Apaf1, Adamts16, Ccdc14, Dnhd1, Hectd4, Mmgt1, Grpr, Hnmt, Slc27a5, Smpdl3a, Samd4b, Pou2f1, Ylpm1, Hsp90b1, Gmps, Fermt3, Anp32e,
Btg2, Dcbld1, Ces1d, Pudp, Arnt, Idh1, Dcbld2, Nexn, Il20rb, Map4k2, Wsb2, Hps3, Il4r, Galnt2, Cep131, Zfp426, Tspoap1, Dock7, Capg, Slc39a10, Pan3, Fzr1, Esx1, Ubac2, Galm,
Cfl1, Kif27, Sgsm3, Zbtb16, Shd, Itm2c, Resf1, Aopep, Stk16, Tsnare1, Mef2a, Acbd6, Tasor, Bcr, Dzip3, Trpv6, Bud13, Mta2, Ldlr, Glb1l, Ctps2, Cbll1, Gdf11, Eed, Naa50,
Tgfb1, Mapkap1, Tcp11l1, P2rx7, Tmsb4x, Ermap, Mroh1, Ednra, Ano2, Akr1d1, Vcf2, Reep3, Ogdhl, Ccdc88a, Sike1, Rnaseh2a, Fggy, Zer1, Ndufaf1, Hebp2, Art5, Snx25, Camp, Ndnf, Gpr173,
Rpusd3, Trmt1, Hs6st2, Brd10, Cxcl14, Nlgn3, C8b, Mknk2, Sync, Akap11, Cyp3a18, Atxn7, Pbrm1, Cep170, Ybey, Slc52a2, Irf3, Clec11a, Ager, Kif2a, Dnd1, Atp1b4, Dnajb2, Eri2, Lnx2,
Pomt1, Sez6, Agfg2, Rbbp8nl, Plekha7, Emc8, Zyg11b, Anks6, Ncald, Calcb, Arhgdig, Cks2, Frmd5, Pcgf1, Strn3, Lgi4, Il17rc, Rgs3, Vac14, Pkd1, Chid1, Prps2, Armc9, Gse1, Chd6,
Cfap65, Ttc27, Slc4a5, Gca, Rtl9, Cnnm3, Bcam, Lemd2, Abcd3, Nosip, Thoc6, Setd2, Rfwd3, Depdc5, Card6, Ulk3, Ndufb7, Gnai1, Kif13a, Cdc42ep1, Maged1, Ahcyl2, Abcc3, Cracr2b, Ramp2,
Nek4, Ect2, Rimoc1, Ints11, Stap2, Npm3, Qars1, Adamtsl3, Mccc1, Ints6l, Rnf8, Gpr61, Slc33a1, Tubb3, Ambra1, Cenpx, Acsl1, Ptch1, Slc35b3, Chmp1a, Ube2o, Phb2, Rnf215, Mfn1, Gjb4,
Creb3, Grin1, Uxs1, Epb41l4b, Pgr, Ksr1, Efnb1, Nlrp9, Nfatc3, Col4a6, Mphosph10, Rnf40, Mettl5, Vwa5b2, Ptges2, Utp6, Sqle, Dync1i1, Crb2, Cpe, Zfp385b, Kntc1, Slc16a8, Myrip, Prrc1,
Gars1, Tmem184b, Cnn2, Mrs2, Clasrp, Iqgap2, Ctnnal1, Ctif, Inhbe, Phyhip, Creb3l1, Dlec1, Dhx38, Slc41a2, Kiaa0586, Trem2, Tulp4, Kdm1a, Tgfa, Nhs, Acot9, Apeh, Slc37a1, Ckap5, Pex3,
Grik3, Gzmm, Focad, Gabpb1, Sf3b1, Stmn2, Synm, Cct5, Get3, Usp14, Enpep, Rbl1, Rimbp2, C4bpa, Slc27a2, Ints3, S100a4, Dok4, Klf7, Park7, Snx8, Serpinb11, Snph, Nagpa, Ark2c,
St3gal1, Rps12, Rps13, Tiprl, Col15a1, Pes1, Iqgap3, Pcid2, Gss, Rps19, Sipa1l1, Cpxcr1, Aoc1, Kat14, Abcc5, Ascc3, Vpreb3, Ago2, Rnf138, Rwdd2a, Dph6, Tmtc2, Capn9, Habp4, Chst2,
Mmp9, Herc3, Htra1, Rbm33, RT1-DMb, Lamc2, Cul1, Arv1, Dzip1l, Nfatc2, Fip1l1, Znf235, Slc25a46, Entpd5, Pla2g2c, Eif1ad, Ap1m2, Nucb1, Nat10, Smarca2, Baiap2, Cpsf6, Dnajc10, Hipk2, Krt80,
Sat1, Pgm2l1, Atat1, Cyfip1, Pde4a, Gnptg, Carf, Nav2, Adcy7, Pygl, Ldb3, Kdm4c, Als2cl, Pds5b, Gal3st4, Glis3, Prkaca, Hcfc2, Atp8b4, Kiaa1549, Ccny, Clcnka, Ckap2, Tcof1, Zfyve28,
Tmem8b, Fancg, Dtnbp1, Hdgfl2, Plxdc2, Utrn, Cacna2d2, Iqck, Spata6l, Gpr158, Sftpc, Ltv1, Reep5, Rilpl1, Qtman, Trappc1, F2rl1, Sytl1, Thumpd3, Larp4, Lrr1, Zfp518b, Tnik, Mtarc1, Slc22a14,
Bgn, Lnpk, Nop56, Stk32a, Sycp2, Il16, Pitrm1, Phyhd1, Lin37, Ccdc22, Gorab, Trappc11, Rbm10, Tomm40l, Tchp, Prkcb, Clptm1, Faf1, Lmcd1, Tet3, Rras, Tldc2, Pnma5, Mmd2, Pou5f1,
Anks1b, Septin7, Zfp503, Zfp804b, Plaur, Tmem223, Rhoa, Inf2, Tomm5, Cbx7, Il1rl2, Myo5a, Mkks, Sptb, Tmprss6, Itfg1, Alas2, St6galnac1, Cald1, Slc10a1, Sash1, Ddx49, Mnt, Iqsec1, Nutf2,
Dnm1, Atp8b3, Mrpl39, Aak1, Rpf1, Adam18, Kdm4b, Npnt, Lama2, Mybbp1a, Cul7, Smyd4, Ap1s3, Pnp, Mcrs1, Ggps1, Polg, Usp45, Tnr, Hivep1, Carmil3, Usp31, Fam169a, Bap1, Jakmip3,
Dnajc9, Mcf2, Slc7a6os, Selenoi, Cdc50a, Klk11, Tmem14c, Tlr10, Casp1, Gspt1, Prim1, Morf4l2, Nova1, Rrbp1, Bbof1, Wdr18, Pi4ka, Set, Nipal3, Vwce, Scn5a, Ggt7, Surf4, Ift38, Pctp,
Stox2, Jmjd6, Vars2, Mylk2, Zbtb47, Saal1, Prkdc, Gpc2, Scp2, Rims3, Mylk, Cwf19l2, Elof1, Tprg1, Nxf3, Cep152, Hdgfl3, Bckdha, Cdk6, Smurf2, Pik3c2a, Pak2, Mtus1, Rom1, Psme4,
Wdr46, Ilf3, Tbl1x, Acot7, Ranbp2, Spryd3, Fer1l5, Adamts2, Prrc2c, Krt19, Rftn1, Dmgdh, Slc38a7, Gpr19, Synrg, Marco, Rexo5, Greb1, LOC102547287, Dusp1, Osr2, Tmem255b, Hyal1, Trim23, Cc2d2a,
Spata45, Rufy3, Trappc12, Tjp1, Pak1, Timeless, Atpaf1, Cdkn3, Foxp2, Timm8a1, Trmt2a, Ido2, Nfu1, Tedc2, Mybpc2, Mon1b, Catspert, Prpf18, Ginm1, Tmem38a, Dop1a, Mgmt, Arcn1, Kcnv2, Nkd1,
Ube2i, Rmnd5a, Cog6, Mrps26, Zfp513, Mical3, Hsp90aa1, Zfp280d, Zfp652, Nolc1, Slc16a2, Aqp7, Ssr4, Elapor1, Hdac7, Slc24a1, Tceanc, Vcf1, Cxhxorf38, Zfp287, Smpdl3b, Nr1h2, Xab2, Kcnma1, Dlx2,
Rps6, Washc4, Ubd, Trrap, Syt7, Pank4, Olfm2, Odad4, Clic2, Slc9a2, Gtf2a1, Deup1, Arhgef10l, Apoa5, Trem1, Chaf1a, Sash3, Tnfaip8, Vdac1, Farsb, Wbp4, Tsc22d1, Emp1, Tatdn1, Zfand2b,
Acyp1, Snx16, Incenp, Sec14l1, Mrps9, Ik, Fbxo10, Flot1, Rgs1, Gas5, Tubgcp6, Cacna2d4, Cdh5, Fam107b, Hexa, Atp10a, Pskh1, Ebf1, Zdhhc2, Dlg1, Mcm4, Chl1, Rexo4, Ace, Cyp2f4,
Fam135a, Dclk2, Zfp598, Barhl1, Hmgcs1, Ampd1, Orc5, Pphln1, Tsr1, Zfp524, Eml3, Tbxa2r, Kat2b, Whrn, Lpin1, Eva1a, Cnksr1, Tro, Plpp3, Cat, Tmem50b, Spon2, Fam13c, Nup37, Cdk2ap1,
Cacnb2, Tpd52l2, Etf1, Abo, Napsa, Fgfr4, Pabpc1l, Dnajc16, Ttbk1, Klhdc10, Asmt, Cyp4b1, Lgals3, Selenon, Srp19, Rogdi, Pebp4, Klhl22, Tctn1, Tmem163, Chrd, Mcee, Mcm7, Chrnb4, Rab3gap2,
Lsp1, Ucn, Celf6, Tubb5, Ldlrad2, Xpo7, Grwd1, Plin4, Fancd2, Zfp418, Arfip2, Kcna4, Kcnn3, Psd3, Rtn1, Mcts1, Zdhhc15, Ptpn9, Sbf2, Nipal4, Glod5, Add1, Cdr2l, Phf20l1, Med25,
Brap, Tent5b, Srrm2, Fam53b, Eef2k, Csf1, Fbxo41, Sec61a1, Fry, Lzts2, Tex261, Hp1bp3, Klc4, Jam2, Pde1c, Cxhxorf66, Gstt1, Hacl2, Cyb5d2, Nup155, Elovl1, B3glct, Slc17a9, Eftud2, Vma12,
Fbxo17, Kpnb1, Tbx10, Ap3d1, Utp14a, Cant1, Ocln, Pitpnm2, Fam120a, Ep300, Tmem39a, Fktn, Chchd1, Sack1b, Exd1, Kcmf1, Bmx, Emilin2, Scube1, Upf1, Amdhd1, Baiap3, Ctse, Zfp446, Klhl42,
Fbln2, Epg5, Itgam, Ms4a4a, Adamts7, Ndufa10, Mllt3, Pm20d1, Sort1, Slc49a3, Prop1, Ndufs3, Pnmt, Maf1, Ptpn14, Taf6, Rars2, Nalcn, Necab1, Ccdc191, Bend2, Amotl1, Comp, Nek8, Zfp3,
Poc5, Becn1, Arl3, Cgref1, Calr, Fgf18, Mob1a, Ebf2, Mmp13, Mapkapk3, Pycr1, Swt1, Dhps, Sf3a2, Ckb, Lig3, Slc41a3, Galns, Dcdc2a, Bmpr1a, Ecel1, RT1-DMa, Klhl31, Mrpl24, Pelp1

Disease: Thyroid Carcinoma, Nonmedullary 1
Identifier: DOID:9006971
Synonyms: NMTC1; NMTC3; THYROID CANCER, NONMEDULLARY, 1; THYROID CANCER, NONMEDULLARY, 3
Parent terms: is a papillary thyroid carcinoma
